regulation of protein kinase activity
Homo sapiens, miEAA, miRPathDB GO Biological process mature

microRNAs (91):
hsa-let-7a-5p, hsa-let-7c-3p, hsa-let-7c-5p, hsa-let-7g-3p, hsa-miR-100-5p, hsa-miR-101-3p, hsa-miR-1233-5p, hsa-miR-124-3p, hsa-miR-125a-5p, hsa-miR-125b-5p, hsa-miR-126-3p, hsa-miR-128-3p, hsa-miR-130a-3p, hsa-miR-130b-3p, hsa-miR-132-3p, hsa-miR-133b, hsa-miR-135a-5p, hsa-miR-138-5p, hsa-miR-140-5p, hsa-miR-141-3p, hsa-miR-144-3p, hsa-miR-145-5p, hsa-miR-146a-5p, hsa-miR-1471, hsa-miR-148a-3p,
hsa-miR-152-3p, hsa-miR-155-5p, hsa-miR-15a-5p, hsa-miR-15b-5p, hsa-miR-16-5p, hsa-miR-181a-5p, hsa-miR-181b-5p, hsa-miR-182-5p, hsa-miR-185-5p, hsa-miR-193b-3p, hsa-miR-195-5p, hsa-miR-196b-5p, hsa-miR-199a-3p, hsa-miR-199a-5p, hsa-miR-19a-3p, hsa-miR-19b-3p, hsa-miR-200a-3p, hsa-miR-200b-3p, hsa-miR-200c-3p, hsa-miR-203a-3p, hsa-miR-204-5p, hsa-miR-205-5p, hsa-miR-206, hsa-miR-21-5p, hsa-miR-214-3p,
hsa-miR-22-3p, hsa-miR-221-3p, hsa-miR-224-5p, hsa-miR-24-3p, hsa-miR-27a-3p, hsa-miR-29a-3p, hsa-miR-29b-3p, hsa-miR-302a-5p, hsa-miR-3191-5p, hsa-miR-3201, hsa-miR-34a-5p, hsa-miR-34c-5p, hsa-miR-378a-3p, hsa-miR-3927-5p, hsa-miR-422a, hsa-miR-423-3p, hsa-miR-424-5p, hsa-miR-4260, hsa-miR-429, hsa-miR-4464, hsa-miR-4505, hsa-miR-451a, hsa-miR-4791, hsa-miR-486-3p, hsa-miR-490-5p,
hsa-miR-493-3p, hsa-miR-497-5p, hsa-miR-503-5p, hsa-miR-519a-3p, hsa-miR-519b-3p, hsa-miR-519c-3p, hsa-miR-5787, hsa-miR-582-5p, hsa-miR-668-3p, hsa-miR-6838-5p, hsa-miR-7-1-3p, hsa-miR-744-5p, hsa-miR-877-5p, hsa-miR-892b, hsa-miR-9-5p, hsa-miR-96-5p
